Transcription factor: CDX1 (caudal type homeobox 1)
Species: Homo sapiens
Database: ChEA3 tissue library, muscle
Content: genes co-expressed with the factor in samples of this tissue

Co-expressed genes (300):
TMEM238L, RNF186, ABCB1, IGKJ1, UGT2B17, REP15, GUCY2C, MGAM2, ANTXRLP1, RP11-1223D19.2, RP11-403I13.4, RNASE2, C3orf85, PPP1R2P1, GS1-600G8.4, CEACAM20, REG3A, AC025263.3, TMEM247, IGHE, LMAN1L, RP11-343C2.7, GIMD1, UOX, RP11-77K12.5,
CPLX3, RP5-937E21.8, GLUD1P6, SIGLEC22P, RP11-433C9.3, OR7E101P, AC004381.8, CTD-2285G11.1, PDZK1P1, AC090958.5, RP11-848G14.2, RP11-343C2.9, MRPL35P3, FAM25BP, RP4-614O4.11, GJB4, SAA2-SAA4, OOSP1, PSPC1P1, CYP4A26P, ENPP7P3, DEFB109B, TCL1B, RP11-15B24.3, PFN1P3,
C11orf97, RP11-73B2.6, CYP4F2, XX-FW81066F1.2, RP3-465N24.5, MIPEPP3, IGKJ2, TDH, RNASE7, RP11-382B18.5, ANKRD62P1, DEFB109D, MS4A15, RP11-322N21.2, AC005779.2, TRIM26BP, RP11-303G3.6, CLEC20A, RP11-369J21.13, RP11-508N22.9, RP11-697N18.3, AL365273.1, RP11-586K12.13, FAM25A, NME2P1,
CTD-2313N18.7, HSFY2, IMPA1P1, YTHDF3, KRTAP5-2, AC144568.4, SMURF2P1, PGBD4P3, IFITM4P, RNY4P13, WHR1B, GS1-259H13.13, SFTA2, CSPG4P5, RP11-402G3.5, HSD3B1, PRSS2, CTC-479C5.6, TJP3, OR5H5P, RP11-55J15.2, ATXN3L, HCG22, SULT1A3, CCDC196,
AC007389.1, RP11-131M6.1, ANTXRL, RP11-262H14.11, FAM187B2P, RP11-192N10.2, PARP4P3, CTD-2547E10.6, RP11-23J9.7, PPP1R2P2, SIGLEC6, PPP1R2P6, MUC22, DEFB131A, RP11-1221G12.2, RP11-81A22.5, RP11-141C7.5, VPS11, LYPD8, RP11-248C1.3, RP11-119D9.4, PRSS51, MT1X, RP11-84A14.6, ENPP7P4,
AC003958.1, KRT41P, RNF2P1, RP11-505K9.4, CD99P1, RP11-106M3.2, XXBAC-BPG32J3.20, SPTLC1P1, PFN1P4, ZBTB45P1, HLA-DRB6, RP11-885B4.2, SRD5A2, RP11-1223D19.1, RAB40AL, RP11-763B22.3, PKD1L3, RPS21P4, ESRRAP2, RP11-403P17.5, RP11-69H7.2, RP11-475I24.9, UBE2Q2P6, RP11-204M4.2, MAL2,
SPDYE18, GOLGA8M, RP11-50E11.2, ACMSD, OR5BT1P, SNX18P2, OR5BK1P, RP11-322E11.6, SMIM2, PPP1R2, RP11-96L14.7, RP11-440I14.4, ALPP, TMEM61, CTD-2666L21.1, CALHM6, OR4A40P, GRAMD4P2, RP11-213G2.1, LINC00674, CHST4, BP-2171C21.2, ULK4P2, SNX18P26, RP11-741G21.1,
C3orf86P, ATE1OSP, HCG27, RP11-294C11.9, ACSM4, TEX21P, RPSAP41, OVOL1, AC009120.3, AC010547.9, PDXDC1, AC018804.6, RP11-844P9.2, RP11-403I13.9, RP11-236F9.2, OR4N2, ZFP92, RP11-529I21.2, CELF6, RP11-553K23.2, RNASE3, RP11-474N8.9, NUPR2, LA16C-306E5.2, AGAP13P,
RP13-644M16.4, CYP2G1P, NR2E3, SCAMP1, RP11-145E5.5, RP11-104G3.2, CSPG4P3Y, LINC00431, NBPF5P, CSPG4P4Y, AC090774.2, PIK3R6, CYP4F25P, FCGR1A, TMED6, RP11-407P15.1, OR6E1P, UBE2Q2P16, ACR, RP11-346J10.2, KRT18P12, RP11-206L10.8, RP11-795F19.5, DEFB109A, HMGN2P27,
LILRA3, SPINK7, RP11-495P10.10, TMEM139, MOXD2P, H3P4, TRGV3, XXBAC-BPG181B23.6, RP11-402G3.3, AC092835.2, RP11-335G20.7, RP11-746M1.8, RAB44, DPPA2P4, MICE, PGA5, AGAP10P, GPR79P, AC243587.1, HMGN2P5, PGA4, RP11-686G8.1, KIZ, FAM74A3, RP11-274B21.13,
TRGV4, HMGN2P20, RP11-113K21.3, RP11-294C11.11, RP11-166N6.3, EEF1DP2, LMO7DN, GLUD1P3, TPTE2P3, RP11-157L3.6, CYP2G2P, IDSP1, STRIP1, RP11-119F19.4, E2F4, KCNE2, SEPTIN14P19, ENDOU, NKX6-2, ABHD16A, AC005255.5, RP11-466P24.5, NOL12, ALPI, CFAP99,
TP53TG3D, CTC-295J13.3, CHRM1, TRDC, RP11-23J9.6, UGT2B7, AC131097.4, AC016582.2, CTC-459F4.6, NPM1P23, RP11-536P16.4, HLA-J, GJA9, RP11-58C22.1, MISFA, NUP210P3, RP11-672F9.1, RRN3P2, AC000095.12, GRIFIN, RP11-182J1.14, OR8T1P, TRGV2, RP11-392E22.5, AP002884.2
